ABplaaaaaap
Caenorhabditis elegans, Alliance of Genome Resources curated wild-type expression

embryonic cell, dies in hermaphrodite but comes a cephalic neuron in male.

Identifier: WBbt:0006541
Parent terms: is a embryonic cell

Genes expressed here (3):
- egl-18 (Putative transcription factor egl-18): (Nematoda Life Stage, in situ reporter) PMID:11532911
- elt-6 (Transcription factor elt-6): (Nematoda Life Stage, in situ reporter) PMID:11532911
- ten-1 (EGF-like domain-containing protein;Teneurin-1;Tox-GHH domain-containing protein): (Nematoda Life Stage, in situ reporter) PMID:15936327
